Organism: Homo sapiens
Source: Alliance of Genome Resources disease annotations
Evidence codes: IAGP association of genotype and phenotype; IEA electronic annotation; IEP expression pattern

Associated genes (5):
- ACTL7A (actin like 7A): marker, IEP PMID:29058301
- CA2 (carbonic anhydrase 2): marker via orthology, IEA based on Ca2 (Rno) | marker, IEP PMID:28004470
- FGFR3 (fibroblast growth factor receptor 3): marker, IEP PMID:28507621
- KDM6A (lysine demethylase 6A): implicated, IAGP PMID:30352907
- SF3B1 (splicing factor 3b subunit 1): implicated via orthology, IEA based on HSH155 (Sce)

Disease: bladder urothelial carcinoma
A bladder carcinoma that has material basis in transitional cells located in the lining of the bladder.
Identifier: DOID:4006
Parent terms: is a transitional cell carcinoma; is a bladder carcinoma
